Organism: Aspergillus nidulans FGSC A4
Source: Gene Ontology annotations
Aspect: biological process
Evidence codes: IMP mutant phenotype

Genes annotated directly (1):
- ANIA_04510 (protein fbxA): acts upstream of or within positive effect, IMP PMID:22142781

GO term: positive regulation of xylan catabolic process
Any process that activates or increases the frequency, rate or extent of xylan catabolic process.
Identifier: GO:2001002
Synonyms: positive regulation of xylan breakdown; positive regulation of xylan catabolism; positive regulation of xylan degradation
Parent terms: is a positive regulation of hemicellulose catabolic process; is a regulation of xylan catabolic process
Regulates: positively regulates xylan catabolic process
